SB-220025-R
Homo sapiens, DSigDB

Evidence: kinase inhibitor profiling, GSK panel

Targets (2):
- CSNK1A1 (casein kinase 1 alpha 1): 14.99% of control activity at 1uM
- MAPK14 (mitogen-activated protein kinase 14): 12.14% of control activity at 1uM
